# TG(20:3(5Z,8Z,11Z)/20:4(5Z,8Z,11Z,14Z)/22:5(4Z,7Z,10Z,13Z,16Z))

Organism: Homo sapiens
Source: Harmonizome dataset HMDB Metabolites of Enzymes
Set type: metabolite
Association: protein-metabolite associations by manual literature curation
Measurement: association by literature curation

Genes (34):
APOA1, APOA4, APOA5, APOB, APOC3, APOE, CD36, CEL, CES1, CETP, CPT1A, CPT1B, CPT2, DGAT1, DGAT2, LIPA, LIPC, LIPE, LIPF, LIPG, LPL, MGLL, MOGAT1, MOGAT2, MOGAT3,
MTTP, P4HB, PLB1, PNLIP, PNLIPRP1, PNLIPRP2, PNPLA3, PNPLA4, SLC27A1

Link: http://www.hmdb.ca/metabolites/HMDB51221
